MPHOSPH6 (Homo sapiens): relations recorded in curated interaction databases

MPHOSPH6 interacts with AATF (BIND/IntAct/HPRD) [PMID 15231747]; APLP1 (IntAct/BioGRID/HPRD) [PMID 16169070]; APP (IntAct) [PMID 32814053]; ARHGAP18 (BIND/IntAct/HPRD) [PMID 15231747]; C1D (IntAct/BioGRID) [PMID 17412707, 28514442, 33961781]; CIT (BioGRID) [PMID 31586073]; CRYAA (BioGRID) [PMID 24453475]; DDRGK1 (BioGRID) [PMID 32807901]; DIS3 (BioGRID) [PMID 33961781]; DIS3L (BioGRID) [PMID 24981860, 33961781]; DNM2 (BIND/IntAct/HPRD) [PMID 15231747]; DOT1L (BioGRID) [PMID 35850772]; DYNLRB1 (BIND/IntAct/HPRD) [PMID 15231747]; E2F1 (BIND) [PMID 12808131]; EIF3G (BIND/IntAct/HPRD) [PMID 15231747]; EIF4E2 (BioGRID) [PMID 24981860]; ERG28 (IntAct/BioGRID/HPRD) [PMID 16169070]; ESR1 (IntAct/BioGRID) [PMID 31527615]; EXOSC1 (IntAct/BioGRID) [PMID 24981860, 26344197, 26496610, 28514442, 28877463, 33961781 and 1 more]; EXOSC10 (BIND/IntAct/BioGRID/HPRD) [PMID 15231747, 16396833, 17412707, 24981860, 26344197, 29395067 and 2 more]; EXOSC2 (IntAct/BioGRID) [PMID 11719186, 16396833, 24981860, 26344197, 26496610, 28877463 and 2 more]; EXOSC3 (IntAct/BioGRID) [PMID 20531389, 24981860, 26186194, 26344197, 28514442, 28877463 and 2 more]; EXOSC4 (IntAct/BioGRID) [PMID 20531386, 24981860, 26344197, 26496610, 28877463, 33961781 and 1 more]; EXOSC5 (IntAct/BioGRID) [PMID 24981860, 26344197, 26496610, 28877463, 33961781, 35831314]; EXOSC6 (BioGRID) [PMID 24981860, 26344197, 28877463, 33961781].
MPHOSPH6 interacts with EXOSC7 (IntAct/BioGRID) [PMID 24981860, 26186194, 26344197, 28514442, 28877463, 33961781 and 1 more]; EXOSC8 (IntAct/BioGRID) [PMID 24981860, 26186194, 26344197, 28514442, 28877463, 33961781 and 1 more]; EXOSC9 (IntAct/BioGRID) [PMID 24981860, 26344197, 26496610, 28877463, 33961781, 35831314]; FOXA1 (BioGRID) [PMID 27926873]; FTL (BIND/IntAct/HPRD) [PMID 15231747]; FZR1 (BioGRID) [PMID 33306668]; GDF9 (IntAct/BioGRID/HPRD) [PMID 16169070]; GIGYF2 (BioGRID) [PMID 24981860]; H2BC10 (BioGRID) [PMID 34079125]; H2BC4 (BioGRID) [PMID 34079125]; H2BC6 (BioGRID) [PMID 34079125]; H2BC7 (BioGRID) [PMID 34079125]; H2BC8 (BioGRID) [PMID 34079125]; H3-3A (BioGRID) [PMID 36089195]; H3-3B (BioGRID) [PMID 36089195]; HBS1L (BioGRID) [PMID 24981860]; HSPB1 (IntAct/BioGRID) [PMID 25277244]; ILF2 (BioGRID) [PMID 22939629]; ILF3 (BioGRID) [PMID 22751105]; IRF9 (HPRD) [PMID 16169070]; KNSTRN (BIND/IntAct/HPRD) [PMID 15231747]; LENG8 (BioGRID) [PMID 33961781]; LRIF1 (BioGRID/HPRD) [PMID 16169070]; MAX (BIND) [PMID 12808131]; MEN1 (BioGRID) [PMID 35850772].
MPHOSPH6 interacts with MRPS9 (BIND) [PMID 15231747]; MTREX (BIND/IntAct/BioGRID/HPRD) [PMID 15231747, 17412707, 24981860, 33961781, 35831314]; MYC (BIND) [PMID 12808131]; MYCN (BioGRID) [PMID 35013218]; NOL11 (BioGRID) [PMID 33961781]; NUPR1 (IntAct/DIP/BioGRID) [PMID 16478804, 19650074]; NVL (BioGRID) [PMID 33961781]; PARN (BIND/IntAct/HPRD) [PMID 15231747]; PRPF3 (BioGRID) [PMID 22939629]; PWP2 (BioGRID) [PMID 33961781]; RAC1 (IntAct) [PMID 32814053]; RBM48 (IntAct/BioGRID/HPRD) [PMID 16169070]; RBM7 (BioGRID) [PMID 24981860, 33961781]; RECQL4 (BioGRID) [PMID 29229926]; RIF1 (IntAct) [PMID 16169070]; RPS20 (BIND/IntAct/HPRD) [PMID 15231747]; SMARCA4 (BIND/IntAct/HPRD) [PMID 15231747]; SNRNP70 (BioGRID) [PMID 29802200]; SNX9 (BIND/IntAct/HPRD) [PMID 15231747]; SORT1 (IntAct/BioGRID) [PMID 26496610]; SRSF10 (BioGRID) [PMID 34316707]; TBL3 (BioGRID) [PMID 33961781]; TENT4B (BioGRID) [PMID 33961781]; THOP1 (BIND/IntAct/BioGRID/HPRD) [PMID 15231747, 24981860]; TLE1 (IntAct/BioGRID/HPRD) [PMID 16169070].
MPHOSPH6 interacts with TP53 (IntAct/BioGRID/HPRD) [PMID 16169070]; UFL1 (BioGRID) [PMID 32807901]; UNC119 (IntAct/BioGRID/HPRD) [PMID 16169070]; UTP15 (BioGRID) [PMID 33961781]; UTP18 (BioGRID) [PMID 33961781]; UTP4 (BioGRID) [PMID 33961781]; WDR3 (BioGRID) [PMID 33961781]; WDR36 (BioGRID) [PMID 33961781]; WDR43 (BioGRID) [PMID 33961781]; WDR75 (BioGRID) [PMID 33961781]; ZC3H18 (BioGRID) [PMID 29298432]; ZCCHC7 (BioGRID) [PMID 33961781]; ZCCHC8 (BioGRID) [PMID 24981860, 33961781]; ZFC3H1 (IntAct/BioGRID) [PMID 26496610, 33961781]; ZHX1 (IntAct/BioGRID) [PMID 16169070]; ZNF106 (BioGRID) [PMID 33961781].
MPHOSPH6 is in a complex with DIS3L (CORUM) [PMID 20531389]; EXOSC1 (CORUM) [PMID 20531389]; EXOSC10 (CORUM) [PMID 20531389]; EXOSC2 (CORUM) [PMID 20531389]; EXOSC3 (CORUM) [PMID 20531389]; EXOSC4 (CORUM) [PMID 20531389]; EXOSC5 (CORUM) [PMID 20531389]; EXOSC6 (CORUM) [PMID 20531389]; EXOSC7 (CORUM) [PMID 20531389]; EXOSC8 (CORUM) [PMID 20531389]; EXOSC9 (CORUM) [PMID 20531389].